# STRN4

Organism: Homo sapiens
Source: Enrichr library BioPlex 2017
Set type: proteins that physically interact with the named protein or belong to its complex
Resource: http://bioplex.hms.harvard.edu/

Genes (19):
GEMIN2 NHSL2 NR1H3 PDCD10 PLP1 PPP2CB PRDM14 SNAP29 SPINK2 TNFRSF1A TPTE2 TRAF3IP3 YPEL1 ZNF211 ZNF223 ZNF264 ZNF331 ZNF444 ZNF550
